CLOZAPINE-INDUCED AGRANULOCYTOSIS/GRANULOCYTOPENIA IN TREATMENT-RESISTANT SCHIZOPHRENIA
Homo sapiens, Enrichr library GWAS Catalog 2025

Set type: genes mapped to variants associated with a trait
Resource: https://www.ebi.ac.uk/gwas

Genes (20):
ADGRL2, AGPAT1, AQP8, FKBPL, GRM7, GSAP, HLA-C, HS3ST3A1, LST1, MICA, MSH5, NOTCH4, PBX2, SAPCD1, SCN8A, SLCO1B3, SLITRK1, TMEM100, TMEM26, TSBP1
